(2E,6E)-farnesyl diphosphate synthase activity
Gallus gallus, Gene Ontology annotations

Catalysis of the reaction: (2E)-geranyl diphosphate + isopentenyl diphosphate = (2E,6E)-farnesyl diphosphate + diphosphate.

Identifier: GO:0004337
Synonyms: farnesyl diphosphate synthase activity; farnesyl pyrophosphate synthetase activity; farnesyl-diphosphate synthase activity; geranyltranstransferase activity
Parent terms: is a prenyl diphosphate synthase activity
Aspect: molecular function
Evidence codes: IBA biological aspect of ancestor; IEA electronic annotation

Genes annotated directly (2):
- FDPS (farnesyl diphosphate synthase): enables, IEA; IBA
- GGPS1 (geranylgeranyl diphosphate synthase 1): enables, IEA
